intellectual developmental disorder with or without peripheral neuropathy
Homo sapiens, GenCC gene-disease validity submissions

Identifier: MONDO:0859240

Genes (1):
- NUDT2 (nudix hydrolase 2): limited (autosomal recessive, Ambry Genetics); strong (autosomal recessive, Labcorp Genetics (formerly Invitae)) PMID:27431290 PMID:30059600; strong (autosomal recessive, PanelApp Australia) PMID:27431290 PMID:30059600; definitive (autosomal recessive, G2P) PMID:27431290 PMID:30059600; 1 more
